Organism: Mus musculus
Source: miEAA, miRPathDB GO Biological process mature

microRNAs (1):
mmu-miR-1960

microRNA set: lipid glycosylation
